male meiosis
Homo sapiens, Harmonizome dataset GO Biological Process Annotations 2015

A cell cycle process by which the cell nucleus divides as part of a meiotic cell cycle in the male germline. (Gene Ontology, GO_0007140)

Link: http://amigo.geneontology.org/amigo/term/GO:0007140
Set type: biological process

Genes (22):
- TDRD9 (tudor domain containing 9)
- TAF1L (TATA-box binding protein associated factor 1 like)
- CATSPERZ (catsper channel auxiliary subunit zeta)
- FANCA (FA complementation group A)
- CHTF18 (chromosome transmission fidelity factor 18)
- MAEL (maelstrom spermatogenic transposon silencer)
- MEIOB (meiosis specific with OB-fold)
- TEX15 (testis expressed 15, meiosis and synapsis associated)
- SPDYA (speedy/RINGO cell cycle regulator family member A)
- SYCP2 (synaptonemal complex protein 2)
- BRDT (bromodomain testis associated)
- SUV39H2 (SUV39H2 histone lysine methyltransferase)
- HSPA2 (heat shock protein family A (Hsp70) member 2)
- MLH3 (mutL homolog 3)
- DPEP3 (dipeptidase 3)
- TEX14 (testis expressed 14, intercellular bridge forming factor)
- PIM2 (Pim-2 proto-oncogene, serine/threonine kinase)
- RSPO1 (R-spondin 1)
- ASZ1 (ankyrin repeat, SAM and basic leucine zipper domain containing 1)
- TDRKH (tudor and KH domain containing)
- TDRD12 (tudor domain containing 12)
- CYP26B1 (cytochrome P450 family 26 subfamily B member 1)
